Organism: Homo sapiens
Source: Harmonizome dataset GeneSigDB Published Gene Signatures
Set type: PubMedID
Association: gene-PubMedID associations by PubMedID of publication reporting gene signature
Measurement: association by data aggregation

Genes (33):
ACTA2, CNN2, IGF1, NCAM1, MMP8, E2F1, MMP9, THBS2, RB1, SFRP2, SGCG, CSRP2, ACTG2, S100A4, ACTA1, RAC2, CNN1, CCN4, GDF10, MYOM1, MYC, LTBP1, RRAD, CDH13, ITGB2,
LTB4R, NFE2, FHL1, TNC, GJB6, MAP3K8, GRIA2, SELP

Gene set: 14695345-Table1a
Study: PMID:14695345
Link: http://genesigdb.org/genesigdb/signaturedetail.jsp?signatureId=14695345-Table1a
